Gene list: KCNJ5
Species: Homo sapiens
Database: Harmonizome dataset Pathway Commons Protein-Protein Interactions
Description: potassium channel, inwardly rectifying subfamily J, member 5. Potassium channels are present in most mammalian cells, where they participate in a wide range of physiologic responses. The protein encoded by this gene is an integral membrane protein and inward-rectifier type potassium channel. The encoded protein, which has a greater tendency to allow potassium to flow into a cell rather than out of a cell, is controlled by G-proteins. It may associate with two other G-protein-activated potassium channels to form a heteromultimeric pore-forming complex. [provided by RefSeq, Jul 2008] (NCBI Entrez Gene Database, 3762)
Link: http://www.ncbi.nlm.nih.gov/gene/3762
Set type: interacting protein
Association: protein-protein associations from low-throughput or high-throughput protein-protein interaction data
Measurement: association by data aggregation

Genes (24):
GNG3, DRD2, GNG4, GNAT1, ADRB2, GNAI1, PRKACA, GNG2, GNAI2, GNGT1, GNB2, GNAT2, GNAO1, GNB1, GNG8, GNGT2, KCNJ3, GNG7, DRD4, GNG10, GNG5, KCNJ6, GNG12, KCNJ9
